VPS26B (Homo sapiens): relations recorded in MSigDB transcription factor motif sets

VPS26B has its expression controlled by GTF3A; NRF1; SP1; SPZ1; TCF3; ZBTB14.